abnormal cochlear microphonics
Mus musculus (genes given as human orthologs), Harmonizome dataset MPO Gene-Phenotype Associations

any anomaly in the bioelectric potentials produced by the hair cells of the organ of Corti in response to sound; the cochlear microphonic (CM) is an electric response dominated by OHC receptor potentials from the basal turn of the cochlea and provides a measure of transducer function in OHCs; in an active ear, CM waveforms show post-stimulus ringing (i.e. a cochlear echo) whereas in a passive ear system, CM decays at the cessation of the tone burst (Mammalian Phenotype Ontology, MP_0004412)

Link: http://www.informatics.jax.org/searches/Phat.cgi?id=MP:0004412
Set type: phenotype
Association: gene-phenotype associations from phenotyping studies of knockout mice
Measurement: association by various assays depending on phenotype

Genes (13):
ALG10, ATP2B2, CHD7, CLRN1, ESPN, MYO7A, OTOS, PDZD7, SLC26A5, STRC, TECTA, THRB, USH1G
